# immunoglobulin complex, circulating

Organism: Rattus norvegicus
Source: Gene Ontology annotations
Aspect: cellular component
Evidence codes: IBA biological aspect of ancestor; IEA electronic annotation

An immunoglobulin complex that is secreted into extracellular space and found in mucosal areas or other tissues or circulating in the blood or lymph. In its canonical form, a circulating immunoglobulin complex is composed of two identical heavy chains and two identical light chains, held together by disulfide bonds. Some forms of are polymers of the basic structure and contain additional components such as J-chain and the secretory component.

Genes annotated directly (3):
- Igg-2a (gamma-2a immunoglobulin heavy chain): part of, IBA; IEA
- ENSRNOG00000070986: part of, IBA
- Igh-6 (immunoglobulin heavy chain 6): part of, IBA; IEA

Further genes annotated to more specific terms (2):
- Jchain (joining chain of multimeric IgA and IgM)
- Pigr (polymeric immunoglobulin receptor)

Identifier: GO:0042571
Synonyms: antibody
Parent terms: is a immunoglobulin complex; is a extracellular protein-containing complex
Child terms with annotated genes: IgA immunoglobulin complex, circulating (2); IgM immunoglobulin complex, circulating (1)
